Organism: Homo sapiens
Source: Probes & Drugs

Targets (16):
- GABRA3 (gamma-aminobutyric acid type A receptor subunit alpha3): positive allosteric modulator; drug target
- GABRA5 (gamma-aminobutyric acid type A receptor subunit alpha5): positive allosteric modulator; drug target
- GABRB3 (gamma-aminobutyric acid type A receptor subunit beta3): positive allosteric modulator; drug target
- GABRP (gamma-aminobutyric acid type A receptor subunit pi): positive allosteric modulator; drug target
- GABRG2 (gamma-aminobutyric acid type A receptor subunit gamma2): positive allosteric modulator; drug target
- GABRG1 (gamma-aminobutyric acid type A receptor subunit gamma1): positive allosteric modulator; drug target
- GABRA2 (gamma-aminobutyric acid type A receptor subunit alpha2): positive allosteric modulator; drug target
- GABRB2 (gamma-aminobutyric acid type A receptor subunit beta2): positive allosteric modulator; drug target
- GABRD (gamma-aminobutyric acid type A receptor subunit delta): positive allosteric modulator; drug target
- GABRA4 (gamma-aminobutyric acid type A receptor subunit alpha4): positive allosteric modulator; drug target
- GABRB1 (gamma-aminobutyric acid type A receptor subunit beta1): positive allosteric modulator; drug target
- GABRG3 (gamma-aminobutyric acid type A receptor subunit gamma3): positive allosteric modulator; drug target
- GABRA6 (gamma-aminobutyric acid type A receptor subunit alpha6): positive allosteric modulator; drug target
- GABRE (gamma-aminobutyric acid type A receptor subunit epsilon): positive allosteric modulator; drug target
- GABRA1 (gamma-aminobutyric acid type A receptor subunit alpha1): positive allosteric modulator; drug target
- GABRQ (gamma-aminobutyric acid type A receptor subunit theta): positive allosteric modulator; drug target

Compound: PAGOCLONE
